Trait: blood urea nitrogen amount
Species: Rattus norvegicus
Database: Rat Genome Database Vertebrate Trait annotations
Description: The proportion, quantity, or volume of nitrogen, in the form of urea, in whole blood, serum, or plasma; commonly used to measure renal function.
Identifier: VT:0005265
Synonyms: blood urea nitrogen measurement
Parent terms: is a blood molecular composition trait
Evidence codes: IDA direct assay

Genes annotated directly (1):
- Nr4a1 (nuclear receptor subfamily 4, group A, member 1): IDA PMID:24722447
